# RS domain binding

Organism: Rattus norvegicus
Source: Gene Ontology annotations
Aspect: molecular function
Evidence codes: IEA electronic annotation; ISO sequence orthology

Binding to an RS domain of a protein; RS domains are usually highly phosphorylated and characterized by the presence of arginine (R)/serine (S) dipeptides. The RS domain promotes protein-protein interactions and directs subcellular localization and, in certain situations, nucleocytoplasmic shuttling of individual SR proteins. They also play a role in splicing.

Genes annotated directly (2):
- Srsf1 (serine and arginine rich splicing factor 1): enables, ISO
- U2af1 (U2 small nuclear RNA auxiliary factor 1): enables, ISO

Genes annotated directly: enables, IEA; ISO (4):
Luc7l1, Rbm39, Son, Srsf5

Identifier: GO:0050733
Parent terms: is a protein domain specific binding
